Set: SB 202190 TTD 00010831
Species: Homo sapiens
Database: Enrichr library DSigDB
Set type: genes related to a drug: targets, kinase assay hits, perturbation signatures and literature links
Resource: http://tanlab.ucdenver.edu/DSigDB/DSigDBv1.0/

Genes (45):
- AKT1 (AKT serine/threonine kinase 1)
- AKT2 (AKT serine/threonine kinase 2)
- AKT3 (AKT serine/threonine kinase 3)
- ALOX5 (arachidonate 5-lipoxygenase)
- CBX1 (chromobox 1)
- CDK8 (cyclin dependent kinase 8)
- CHEK1 (checkpoint kinase 1)
- CSNK1E (casein kinase 1 epsilon)
- CYP1A2 (cytochrome P450 family 1 subfamily A member 2)
- CYP2C19 (cytochrome P450 family 2 subfamily C member 19)
- CYP2C9 (cytochrome P450 family 2 subfamily C member 9)
- CYP2D6 (cytochrome P450 family 2 subfamily D member 6 (gene/pseudogene))
- CYP3A4 (cytochrome P450 family 3 subfamily A member 4)
- EGFR (epidermal growth factor receptor)
- EHMT2 (euchromatic histone lysine methyltransferase 2)
- FRK (fyn related Src family tyrosine kinase)
- GAK (cyclin G associated kinase)
- GMNN (geminin DNA replication inhibitor)
- GSK3B (glycogen synthase kinase 3 beta)
- HSD17B10 (hydroxysteroid 17-beta dehydrogenase 10)
- LCK (LCK proto-oncogene, Src family tyrosine kinase)
- MAPK1 (mitogen-activated protein kinase 1)
- MAPK10 (mitogen-activated protein kinase 10)
- MAPK11 (mitogen-activated protein kinase 11)
- MAPK12 (mitogen-activated protein kinase 12)
- MAPK14 (mitogen-activated protein kinase 14)
- MAPK8 (mitogen-activated protein kinase 8)
- MAPK9 (mitogen-activated protein kinase 9)
- MDM2 (MDM2 proto-oncogene)
- MDM4 (MDM4 regulator of p53)
- MPHOSPH8 (M-phase phosphoprotein 8)
- PRKCA (protein kinase C alpha)
- PTGS2 (prostaglandin-endoperoxide synthase 2)
- PTK6 (protein tyrosine kinase 6)
- RIPK2 (receptor interacting serine/threonine kinase 2)
- ROCK1 (Rho associated coiled-coil containing protein kinase 1)
- RPS6KB1 (ribosomal protein S6 kinase B1)
- SGK1 (serum/glucocorticoid regulated kinase 1)
- STK36 (serine/threonine kinase 36)
- TDP1 (tyrosyl-DNA phosphodiesterase 1)
- TNIK (TRAF2 and NCK interacting kinase)
- TNNC1 (troponin C1, slow skeletal and cardiac type)
- TNNI3 (troponin I3, cardiac type)
- TNNT2 (troponin T2, cardiac type)
- YES1 (YES proto-oncogene 1, Src family tyrosine kinase)
